Organism: Homo sapiens
Source: Enrichr library Rummagene transcription factors
Set type: gene sets mined from supplementary tables of open-access papers
Resource: https://rummagene.com/

Genes (75):
USP51, USP33, USP16, USP11, USP22, OTULINL, MINDY4, USP9X, USP42, USP12, OTUD4, PRPF8, USP6, OTUD5, ATXN3, MYSM1, USP47, USP28, USP19, MPND, USP1, USP36, MINDY2, USP32, USP39,
MINDY3, PSMD14, USP48, TNFAIP3, ZUP1, CYLD, USP20, USP14, BAP1, COPS6, MINDY1, USP34, COPS5, USP40, STAMBPL1, VCPIP1, USP53, OTUD6B, PSMD7, UCHL1, UCHL5, OTUD7B, USP8, USP25, USP46,
JOSD1, USP5, BRCC3, UCHL3, YOD1, USP30, USP15, USP38, OTULIN, USP54, STAMBP, OTUD1, USP13, OTUB1, USP7, PAN2, USP24, EIF3F, USP43, OTUD3, EIF3H, USP4, USP10, OTUD7A, USP3

Gene set: PMC9225015-elife-72879-supp6.tsv--DUB HUGO ZUP1
Study: PMC9225015
